Compound: naproxen sodium
Species: Homo sapiens
Database: DSigDB
Evidence: approved drug, ChEMBL activity

Targets (1):
- TARDBP (TAR DNA binding protein): Potency 22387.2 nM
